Charcot-Marie-tooth disease type 1I
Rattus norvegicus, Rat Genome Database disease ontology annotations

A Charcot-Marie-Tooth disease type 1 characterized by delayed motor development in the first years of life associated with gait abnormalities, sensory ataxia, hyporeflexia, and distal sensory impairment due to a sensorimotor peripheral neuropathy that mainly affects the lower limbs that has material basis in heterozygous mutation in the POLR3B gene on chromosome 12q23. This disease is progressive.

Identifier: DOID:0070834
Synonyms: Charcot-Marie-Tooth disease, demyelinating, IIA 1I; Charcot-Marie-Tooth disease, demyelinating, type 1I; Charcot-Marie-Tooth neuropathy, type 1I; CMT1I
Parent terms: is a Charcot-Marie-Tooth disease type 1; is a autosomal dominant disease
Evidence codes: ISO sequence orthology

Genes annotated directly (1):
- Polr3b (RNA polymerase III subunit B): ISO from OMIM; ISO from ClinVar PMID:16199547
